Organism: Saccharomyces cerevisiae S288C
Source: Gene Ontology annotations
Aspect: biological process
Evidence codes: IDA direct assay; IMP mutant phenotype

Genes annotated directly (6):
- PRE2: involved in, IMP PMID:8808631
- ADD66 (Add66p): involved in, IDA PMID:22930756
- PRE9: involved in, IMP PMID:14739934
- IRC25 (Irc25p): involved in, IDA PMID:18278057
- PBA1 (Pba1p): involved in, IDA PMID:22930756
- POC4 (Poc4p): involved in, IDA PMID:18278057

Complexes and other annotated entities (2):
- PBA1-PBA2 proteasomal chaperone complex: involved in, IDA PMID:22930756
- PBA3-PBA4 proteasomal chaperone complex: involved in, IDA PMID:18278057

GO term: proteasome core complex assembly
The aggregation, arrangement and bonding together of a mature, active 20S proteasome core particle complex that does not contain any regulatory particles.
Identifier: GO:0080129
Synonyms: 20S proteasome assembly
Parent terms: is a proteasome assembly
